Organism: Homo sapiens
Source: CellMarker 2.0
Tissue: Lateral ganglionic eminence
Condition: normal

Marker genes (1):
- ASCL1 (achaete-scute family bHLH transcription factor 1): experiment (PMID 33958447)

Cell type: Intermediate progenitor cell, Lateral ganglionic eminence
Papers: The coding and long noncoding single-cell atlas of the developing human fetal striatum. Science (New York, N.Y.) 2021 (PMID 33958447)
